mucociliary
Homo sapiens, Harmonizome dataset GeneRIF Biological Term Annotations

Set type: biological term
Association: gene-biological term associations from literature-supported statements describing functions of genes
Measurement: association by literature curation

Genes (8):
ALOX15, B9D2, CAMP, CCNO, DEFB4A, ICOSLG, IFNG, IL1B
